Organism: Homo sapiens
Source: DisGeNET, all sources
Class: Disease or Syndrome

Score 0.3 or more (1):
- WDR45 (WD repeat domain 45)

Score below 0.1, mostly text-mined (18):
ENO2, ERGIC1, CALB1, DMRT1, SLC11A2, PRKN, PLA2G1B, TFRC, YWHAZ, PLA2G6, PRKRA, ATP13A2, FBXO7, CHMP2B, PANK1, PANK2, ATG10, PLB1

Disease: NEURODEGENERATION WITH BRAIN IRON ACCUMULATION 5
UMLS: C3550973
